Organism: Homo sapiens
Source: Harmonizome dataset HMDB Metabolites of Enzymes
Set type: metabolite
Association: protein-metabolite associations by manual literature curation
Measurement: association by literature curation

Genes (34):
APOA1 APOA4 APOA5 APOB APOC3 APOE CD36 CEL CES1 CETP CPT1A CPT1B CPT2 DGAT1 DGAT2 LIPA LIPC LIPE LIPF LIPG LPL MGLL MOGAT1 MOGAT2 MOGAT3
MTTP P4HB PLB1 PNLIP PNLIPRP1 PNLIPRP2 PNPLA3 PNPLA4 SLC27A1

Gene list: TG(20:1(11Z)/20:1(11Z)/22:5(7Z,10Z,13Z,16Z,19Z))
Link: http://www.hmdb.ca/metabolites/HMDB50525
